GO term: glycerolipid metabolic process
Species: Arabidopsis thaliana
Database: Gene Ontology annotations
Description: The chemical reactions and pathways involving glycerolipids, any lipid with a glycerol backbone. Diacylglycerol and phosphatidate are key lipid intermediates of glycerolipid biosynthesis.
Identifier: GO:0046486
Synonyms: glycerolipid metabolism
Parent terms: is a lipid metabolic process
Child terms with annotated genes: acylglycerol metabolic process (39); glycerophospholipid metabolic process (160); glycerolipid biosynthetic process (150); glycerolipid catabolic process (6)
Aspect: biological process
Evidence codes: IBA biological aspect of ancestor; IDA direct assay; IEA electronic annotation; IMP mutant phenotype

Genes annotated directly (3):
- AT3G58830 (haloacid dehalogenase (HAD) superfamily protein): involved in, IDA PMID:27541283; IDA PMID:27614107
- GLY1 (NAD-dependent glycerol-3-phosphate dehydrogenase family protein): acts upstream of or within, IMP PMID:14729910
- LIP1: involved in, IEA

Genes annotated directly: involved in, IBA (7):
DGK1, DGK2, DGK3, DGK4, DGK5, DGK6, DGK7

Further genes annotated to more specific terms (197):
5PTASE11, 5PTase12, 5PTASE13, 5PTase14, AAPT1, AAPT2, ABCA9, ACP4, ARV1, ARV2, AT1G10900, AT1G11880, AT1G13640, AT1G16040, AT1G16560, AT1G17340, AT1G26270, AT1G51040, AT1G53710, AT1G57600, AT1G60890, AT1G61280, AT1G63110, AT1G64460, AT1G71710,
AT1G72110, AT1G73600, AT1G74320, At1g78690p, AT2G01690, AT2G01900, AT2G22530, AT2G31690, AT2G32760, AT2G35680, AT2G37440, AT2G38995, AT2G43255, AT2G45990, AT2G48030, AT3G01380, AT3G02030, AT3G14205, AT3G15830, AT3G21530, AT3G26820, AT3G27325, AT3G43220, AT3G45740, AT3G47630,
AT3G49190, AT3G49200, AT3G49210, AT3G56600, AT3G57170, AT3G61680, AT3G63240, AT4G09760, AT4G17910, AT4G22305, AT4G24160, AT4G26770, AT4G35530, AT5G04980, AT5G12420, AT5G14850, AT5G16350, AT5G17250, AT5G20840, AT5G21050, AT5G22490, AT5G24240, AT5G35460, AT5G38360, AT5G41120,
AT5G41130, AT5G46850, AT5G53380, AT5G56610, AT5G62130, AT5G64090, ATPI4K ALPHA, ATS1, ATS2, ATSAC1, ATSAC1B, BST1, CCT1, CCT2, CDS1, CDS2, CDS4, CDS5, CK1, CLS, CVL1, CVP2, DGAT2, DGAT3, DSEL,
emb1187, FAB1A, FAB1B, FAB1C, FAB1D, FADA, FOP1, FRA3, GDPD2, GDPD3, GPAT1, GPAT2, GPAT3, GPAT5, GPAT7, GPAT8, GPAT9, GPDHp, HB2, HL, IMPL1, IP5PI, IP5PII, LPAT2, LPAT3,
LPAT4, LPAT5, LPLAT1, LPLAT2, LPPepsilon1, LPPepsilon2, LPPgamma, MIPS1, MTM1, MTM2, NHO1, OST1, PDAT, PECT1, PEN2, PES1, PES2, PGP1, PGPS2, PI-4KBETA1, PI-4KBETA2, PI4K GAMMA 1, PI4K GAMMA 4, PI4K GAMMA 7, PIP5K1,
PIP5K2, PIP5K3, PIP5K4, PIP5K5, PIP5K6, PIP5K9, PIPK10, PIPK11, PIS1, PIS2, PLDALPHA1, PLDALPHA2, PLDALPHA3, PLDBETA2, PLDDELTA, PLDEPSILON, PLDGAMMA1, PLDGAMMA2, PLDGAMMA3, PLDP1, PLDP2, PLMT, PMEAMT, PNT1, PSD1,
PSD2, PSD3, PSS1, PTEN1, RBL10, RHD4, ROD1, SAC8, SAC9, SDP1, SEC14, SETH1, SETH2, SRG3, TAG1, TIM, TOR, VPS34, VTC4, WRI1, WSD1, XPL1
